regulation of protein localization to cell-cell junction
Homo sapiens, Gene Ontology annotations

Any process that modulates the frequency, rate or extent of protein localization to cell-cell junction.

Identifier: GO:0150106
Parent terms: is a regulation of protein localization
Regulates: regulates protein localization to cell-cell junction
Child terms with annotated genes: positive regulation of protein localization to cell-cell junction (4); regulation of protein localization to adherens junction (2)
Aspect: biological process
Evidence codes: IMP mutant phenotype

Genes annotated directly (1):
- ZDHHC7 (zDHHC palmitoyltransferase 7): involved in, IMP PMID:27380321

Further genes annotated to more specific terms (5):
- DSG2 (desmoglein 2)
- CTNND1 (catenin delta 1)
- VCL (vinculin)
- DSG3 (desmoglein 3)
- PECAM1 (platelet and endothelial cell adhesion molecule 1)
